# Noonan syndrome-like disorder with loose anagen hair 2

Organism: Saccharomyces cerevisiae S288C
Source: Alliance of Genome Resources disease annotations
Evidence codes: IEA electronic annotation

A Noonan syndrome-like disorder with loose anagen hair that has material basis in heterozygous mutation in the PPP1CB gene on chromosome 2p23.

Associated genes (1):
- GLC7 (type 1 serine/threonine-protein phosphatase catalytic subunit GLC7): implicated via orthology, IEA based on PPP1CB (Hsa)

Identifier: DOID:0080693
Synonyms: NSLH2; PPP1CB-RELATED CONDITION
Parent terms: is a Noonan syndrome-like disorder with loose anagen hair
